Organism: Homo sapiens
Source: Human Phenotype Ontology gene annotations

Genes with this phenotype in their diseases (24):
- CENPE (centromere protein E): Seckel syndrome (ORPHA:808, frequent)
- HMX1 (H6 family homeobox 1): oculoauricular syndrome (OMIM:612109, 1/3)
- ESCO2 (establishment of sister chromatid cohesion N-acetyltransferase 2): Roberts-SC phocomelia syndrome (OMIM:268300); Roberts syndrome (ORPHA:3103, frequent)
- ZNF407 (zinc finger protein 407): short stature, impaired intellectual development, microcephaly, hypotonia, and ocular anomalies (OMIM:619557, 2/2)
- ATR (ATR checkpoint kinase): Seckel syndrome (ORPHA:808, frequent)
- POLR3A (RNA polymerase III subunit A): Wiedemann-Rautenstrauch syndrome (OMIM:264090, 1/3); Wiedemann-Rautenstrauch syndrome (ORPHA:3455, occasional)
- EP300 (EP300 lysine acetyltransferase): Menke-Hennekam Syndrome 2 (OMIM:618333, 1/2)
- PCNT (pericentrin): Seckel syndrome (ORPHA:808, frequent)
- RBBP8 (RB binding protein 8, endonuclease): Seckel syndrome (ORPHA:808, frequent)
- B4GALT7 (beta-1,4-galactosyltransferase 7): Ehlers-Danlos syndrome, spondylodysplastic type, 1 (OMIM:130070)
- NIN (ninein): Seckel syndrome (ORPHA:808, frequent)
- COL3A1 (collagen type III alpha 1 chain): autosomal dominant Ehlers-Danlos syndrome, vascular type (OMIM:130050)
- CREBBP (CREB binding lysine acetyltransferase): Menke-Hennekam syndrome 1 (OMIM:618332, 6/24)
- ATRIP (ATR interacting protein): Seckel syndrome (ORPHA:808, frequent)
- CEP295 (centrosomal protein 295): Seckel syndrome (ORPHA:808, frequent)
- NSMCE2 (NSE2 SUMO ligase component of SMC5/6 complex): Seckel syndrome (ORPHA:808, frequent)
- NUP85 (nucleoporin 85): Seckel syndrome (ORPHA:808, frequent)
- CEP152 (centrosomal protein 152): Seckel syndrome (ORPHA:808, frequent)
- DNA2 (DNA replication helicase/nuclease 2): Seckel syndrome (ORPHA:808, frequent)
- TRAIP (TRAF interacting protein): Seckel syndrome (ORPHA:808, frequent)
- CEP63 (centrosomal protein 63): Seckel syndrome (ORPHA:808, frequent)
- CPAP (centrosome assembly and centriole elongation protein): Seckel syndrome (ORPHA:808, frequent)
- PLK4 (polo like kinase 4): Seckel syndrome (ORPHA:808, frequent)
- KMT2B (lysine methyltransferase 2B): intellectual developmental disorder, autosomal dominant 68 (OMIM:619934, 1/1)

Phenotype: Absent earlobe
Absence of fleshy non-cartilaginous tissue inferior to the tragus and incisura.
Identifier: HP:0000387
Synonyms: Absent ear lobes; Earlobe, absent; Lobeless ears; Lobule aplasia
Parent terms: is a Aplasia/Hypoplasia of the earlobes
